CAPRIN1
Homo sapiens, Harmonizome dataset NURSA Protein-Protein Interactions

cell cycle associated protein 1.  (NCBI Entrez Gene Database, 4076)

Link: http://www.ncbi.nlm.nih.gov/gene/4076
Set type: interacting protein
Association: protein-protein associations by co-occurrence of proteins in complexes recovered using IP-MS
Measurement: protein complex by immuno-precipitation followed by mass spectrometry

Genes (8):
G3BP1 USP10 ACTBL2 DIAPH1 LIMK1 PSMF1 CUL1 G3BP2
